transmembrane transporter complex
Homo sapiens, Harmonizome dataset GO Cellular Component Annotations 2015

A transmembrane protein complex which enables the transfer of a substance from one side of a membrane to the other. (Gene Ontology, GO_1902495)

Link: http://amigo.geneontology.org/amigo/term/GO:1902495
Set type: cellular component

Genes (300):
ABCA2, ABCA7, ABCB6, ABCB8, ABCC8, ABCC9, ABCD4, ABCF2, ABCG5, ABCG8, ABHD12, ABHD6, AKAP6, AKAP9, ANO1, ANO2, ANO6, ATP12A, ATP1A1, ATP1A2, ATP1A3, ATP1A4, ATP1B1, ATP1B2, ATP1B3,
ATP1B4, ATP2A1, ATP4B, BCS1L, BEST1, BEST2, BEST3, BEST4, CACNA1A, CACNA1B, CACNA1C, CACNA1D, CACNA1E, CACNA1F, CACNA1G, CACNA1H, CACNA1I, CACNA1S, CACNA2D1, CACNA2D2, CACNA2D3, CACNA2D4, CACNB1, CACNB2, CACNB3,
CACNB4, CACNG1, CACNG2, CACNG3, CACNG4, CACNG5, CACNG6, CACNG7, CACNG8, CAMK2D, CASQ2, CATSPER1, CATSPER2, CATSPER3, CATSPER4, CATSPERB, CATSPERD, CATSPERE, CATSPERG, CFTR, CHRNA1, CHRNA10, CHRNA2, CHRNA3, CHRNA4,
CHRNA5, CHRNA6, CHRNA9, CHRNB1, CHRNB2, CHRNB3, CHRNB4, CHRND, CHRNE, CHRNG, CLCC1, CLCN1, CLCN2, CLCNKA, CLCNKB, CLIC1, CLIC2, CLIC3, CLIC4, CLIC5, CLIC6, CNGA3, CNGB1, CNGB3, CNIH2,
CNIH3, CNTN2, CNTNAP1, CNTNAP2, CPT1C, CTTN, DLG1, DLG2, DLG3, DLG4, DPP6, EPS8, FKBP1B, FXYD1, FXYD2, FXYD3, GABRA1, GABRA2, GABRA3, GABRA4, GABRA5, GABRA6, GABRB1, GABRB2, GABRB3,
GABRD, GABRE, GABRG1, GABRG2, GABRG3, GABRP, GABRQ, GABRR1, GABRR2, GABRR3, GLRA1, GLRA2, GLRA3, GLRA4, GLRB, GM2A, GRIA1, GRIA2, GRIA3, GRIA4, GRID1, GRID2, GRIK1, GRIK2, GRIK3,
GRIK4, GRIK5, GRIN1, GRIN2A, GRIN2B, GRIN2C, GRIN2D, GRIN3A, GRIN3B, HCN2, HERPUD1, HSPA2, KCNA1, KCNA10, KCNA2, KCNA3, KCNA4, KCNA5, KCNA6, KCNA7, KCNAB1, KCNAB2, KCNB1, KCNB2, KCNC1,
KCNC2, KCNC3, KCNC4, KCND1, KCND2, KCND3, KCNE1, KCNE2, KCNE3, KCNE5, KCNF1, KCNG1, KCNG2, KCNG3, KCNG4, KCNH1, KCNH2, KCNH4, KCNH5, KCNIP1, KCNIP2, KCNIP3, KCNIP4, KCNJ1, KCNJ11,
KCNJ14, KCNJ16, KCNJ2, KCNJ3, KCNJ4, KCNJ5, KCNJ6, KCNJ8, KCNK1, KCNK2, KCNK4, KCNK6, KCNMA1, KCNMB1, KCNMB2, KCNMB3, KCNMB4, KCNN1, KCNN4, KCNQ1, KCNQ2, KCNQ3, KCNQ4, KCNQ5, KCNS1,
KCNS2, KCNS3, KCNT1, KCNT2, KCNU1, KCNV1, KCNV2, LRRC26, LRRC8A, LRRTM4, MCU, MCUB, MICU1, MICU2, MT-CYB, NETO1, NETO2, NLGN1, NOS1, NOS1AP, OLFM1, OLFM2, OLFM3, PDE4B, PDE4D,
PKD1L1, PKD1L3, PKD2L1, PLN, PORCN, PPM1A, PRKACA, PTK2B, PTPA, RYR2, SACM1L, SCN10A, SCN11A, SCN1A, SCN1B, SCN2A, SCN2B, SCN3A, SCN3B, SCN4A, SCN4B, SCN5A, SCN7A, SCN8A, SCN9A,
SCNN1A, SCNN1B, SCNN1G, SESTD1, SHANK1, SHANK2, SHISA6, SHISA9, SLC26A6, SLC9A1, SMDT1, STXBP5, TRDN, TRPC4, TRPC5, TTYH1, TTYH2, TTYH3, UQCR10, UQCRB, UQCRC1, UQCRC2, UQCRFS1, VWC2, VWC2L
